# increased cellular 2-palmitoleoylglycerophosphoinositol level

Organism: Schizosaccharomyces pombe
Source: PomBase single-locus phenotype annotations

A cell phenotype observed in the vegetative growth phase of the life cycle in which the amount of 2-palmitoleoylglycerophosphoinositol measured in a cell is higher than normal.

Genes whose perturbation gives this phenotype (1):
- loz1 (zf-C2H2 type transcription factor): loz1delta (deletion, Other) PMID:28667014

Identifier: FYPO:0006134
Synonyms: increased cellular 2-palmitoleoyl-sn-glycero-3-phospho-D-myo-inositol level during vegetative growth; increased cellular 2-palmitoleoylglycerophosphoinositol level during vegetative growth
Parent terms: is a increased level of substance in cell during vegetative growth
